GO term: (E)-beta-ocimene synthase activity
Species: Arabidopsis thaliana
Database: Gene Ontology annotations
Description: Catalysis of the reaction: geranyl diphosphate = (E)-beta-ocimene + diphosphate.
Identifier: GO:0034768
Parent terms: is a carbon-oxygen lyase activity, acting on phosphates
Aspect: molecular function
Evidence codes: IDA direct assay; IEA electronic annotation

Genes annotated directly (4):
- AT3G25810 (Terpenoid cyclases/Protein prenyltransferases superfamily protein): enables, IDA PMID:12566586
- TPS-CIN (terpene synthase-like sequence-1,8-cineole): enables, IDA PMID:15299125
- TPS03 (terpene synthase 03): enables, IDA PMID:12624761; IDA PMID:20463089; IEA
- TPS10: enables, IDA PMID:10700382; IEA

Shown not to apply (1):
- TPS02 (terpene synthase 02): enables, IDA PMID:20463089
